# specific developmental disorder

Organism: Danio rerio
Source: Alliance of Genome Resources disease annotations
Further genes annotated only to more specific terms: 1276
Evidence codes: IEA electronic annotation

A developmental disorder of mental health that categorizes specific learning disabilities and developmental disorders affecting coordination.

Associated genes (8):
- bcl11aa (BCL11 transcription factor A a): implicated via orthology, IEA based on Cph (Dme)
- drd4-rs (dopamine receptor D4 related sequence): implicated via orthology, IEA based on DRD4 (Hsa)
- drd4a (dopamine receptor D4a): implicated via orthology, IEA based on DRD4 (Hsa)
- drd4b (dopamine receptor D4b): implicated via orthology, IEA based on DRD4 (Hsa)
- foxp1b (forkhead box P1b): implicated via orthology, IEA based on FoxP (Dme)
- foxp2 (forkhead box P2): implicated via orthology, IEA based on FoxP (Dme)
- foxp3a (forkhead box P3a): implicated via orthology, IEA based on FoxP (Dme)
- foxp4 (forkhead box P4): implicated via orthology, IEA based on FoxP (Dme)

Identifier: DOID:0060038
Parent terms: is a developmental disorder of mental health
Child terms with annotated genes: fetal alcohol spectrum disorder (56); intellectual disability (1117); communication disorder (107); stereotypic movement disorder (2); tic disorder (14); learning disability (21); Attention Deficit and Disruptive Behavior Disorders (86)
